Gene set: receptor mediated endocytosis defective WBPhenotype:0001425
Species: Caenorhabditis elegans
Database: WormEnrichr library Phenotypes WormBase 2018
Set type: genes associated with a phenotype

Genes (727):
21ur-15445 aars-1 abi-1 acdh-13 acdh-4 act-1 act-2 act-3 act-5 ada-2 adk-1 adsl-1 adss-1 aff-1 agef-1 ahcy-1 algn-11 alh-13 alh-6 ani-1 ant-1.3 ant-1.4 apc-17 apc-2 arf-1
arl-1 arp-1 arx-2 asd-2 atad-3 atp-2 attf-3 B0280.9 bar-1 bcs-1 bop-1 brf-1 btbz-2 bud-13 bud-31 bus-24 byn-1 C03D6.1 C06A5.3 C07D8.2 C08F8.2 C16A3.5 C16A3.6 C16C10.1 C18A3.3
C23H3.5 C24H11.2 C26F1.3 C27F2.4 C29F9.8 C29F9.9 C34C12.8 C37C3.2 C37H5.5 C43E11.9 C47E12.2 C48B4.9 C48B6.2 C49A1.1 C49C3.3 C50F4.12 C50F4.4 C53H9.2 cal-6 capg-2 cbd-1 ccdc-55 ccf-1 cchl-1 ccnk-1
cct-1 cct-2 cct-4 cct-5 cct-7 cct-8 cdc-25.2 cdc-37 cdc-42 cdc-48.3 cdc-6 cdk-12 cdt-2 ceh-20 ceh-22 cel-1 cgh-1 chc-1 chp-1 clpp-1 clsp-1 cmd-1 cnt-2 col-108 col-117
col-125 col-3 copb-2 copg-1 copz-1 cox-11 cox-6B cpf-1 cpf-2 cpr-9 crn-1 crn-3 ctps-1 cul-1 cwc-15 cyd-1 cyk-1 cyk-4 cytb-5.1 czw-1 D1046.2 D2030.2 D2030.3 dab-1 dad-1
dars-1 daz-1 dbr-1 dcaf-1 dcaf-13 dcp-66 ddb-1 ddx-15 ddx-46 die-1 dlat-1 dlc-1 dli-1 dlst-1 dmd-5 dnj-21 dnj-22 dnj-8 dohh-1 dyci-1 dyn-1 E02H1.1 ears-2 ech-1.2 ect-2
eef-1B.1 efl-3 efr-3 egl-15 egl-43 egl-45 eif-1.A eif-2Bbeta eif-2Bdelta eif-2Bgamma eif-3.B eif-3.D eif-3.E eif-3.F eif-3.H eif-6 ekl-4 elac-2 elc-1 emb-9 emc-1 emc-2 enol-1 enpl-1 epc-1
epg-2 epi-1 epn-1 eps-8 erfa-1 erfa-3 erm-1 erp-44.1 evl-14 exos-3 exos-7 F07E5.5 F10E7.5 F10E7.6 F10E9.4 F10E9.5 F13H8.2 F16B4.5 F16B4.6 F23B12.7 F23F1.5 F23H11.2 F25H2.4 F25H5.10 F25H8.2
F26A10.2 F26E4.4 F27C1.3 F28E10.4 F29A7.6 F29B9.8 F30A10.9 F31C3.6 F31D4.2 F37C12.14 F39G3.5 F42C5.9 F44G4.1 F46B6.6 F49C12.12 F52C6.12 F52C6.13 F53B2.1 F53B2.10 F53H1.4 F54C9.9 F54D1.6 F54D5.5 F55F10.1 F55F8.2
F56B3.4 F57B10.8 F58B3.4 fars-1 fat-2 fat-6 fat-7 fbf-1 fbf-2 fkh-6 fog-3 fos-1 frm-10 ftt-2 fubl-4 fum-1 fzy-1 garr-1 gars-1 gas-1 gbf-1 gei-4 gex-3 gfi-2 gfm-1
gkow-1 glb-4 gld-1 gld-2 gldi-1 gldi-11 gldi-7 glp-4 gop-2 gop-3 gpr-1 gpr-2 grdn-1 gsa-1 gsk-3 gtf-2E1 gtf-2E2 gtf-2F1 gtf-2F2 gtf-2H1 guk-1 gut-2 H06I04.3 H35B03.2 ham-3
haps-1 hars-1 hcp-4 hda-1 him-1 him-10 his-31 hlh-12 hlh-28 hlh-29 hmg-1.2 hmgr-1 hmgs-1 hmp-2 hmr-1 hpo-19 hpo-31 hpo-41 hrg-13 hsf-1 hsf-2 hsp-1 hsp-110 iars-1 iars-2
icd-1 icln-1 icp-1 idha-1 ifb-1 iff-2 ify-1 imb-2 imb-3 ina-1 ints-1 ints-6 ints-7 inx-11 inx-8 inx-9 itr-1 K03B4.1 K04C2.2 K04G7.1 K07F5.14 K08E5.4 K08F9.4 K12H4.5 K12H6.2
kbp-3 kdin-1 kin-21 klp-19 knl-3 lag-2 ldb-1 lelo-4 leo-1 let-268 let-355 let-4 let-504 let-526 let-60 let-607 let-711 let-765 let-805 letm-1 lig-1 lin-12 lin-23 lin-40 lin-41
lin-54 lin-59 lin-7 lpd-2 lpd-6 lpl-1 lpr-5 lsm-4 lsy-12 M117.3 map-2 marc-2 mat-1 mat-3 mdh-2 mdt-15 mdt-17 mdt-22 mdt-26 mdt-30 mel-11 mel-46 mev-1 mfap-1 mig-15
mig-22 mig-38 mig-6 mma-1 mml-1 moa-2 mog-1 mog-7 mrpl-1 mrpl-10 mrpl-11 mrpl-17 mrpl-2 mrpl-23 mrpl-24 mrpl-4 mrpl-42 mrpl-48 mrpl-50 mrpl-51 mrpl-54 mrps-11 mrps-16 mrps-18.C mrps-18B
mrps-18C mrps-2 mrps-21 mrps-22 mrps-23 mrps-27 mrps-5 mrps-9 mua-6 mup-2 mup-4 mus-81 mvb-12 myo-3 mys-1 natc-1 ncbp-1 ncbp-2 ndab-1 ndk-1 ndub-3 ndub-6 nduc-2 nduf-2.2 nduf-9
nfyc-1 nhr-49 nifk-1 nipi-3 nkb-1 nmt-1 nmy-2 nobh-1 noca-1 nol-14 nol-16 nol-53 nol-58 npl-4.1 npl-4.2 npp-1 npp-11 npp-20 npp-4 npp-6 nrf-6 nsf-1 ntl-2.1 nuo-2 nuo-6
nxt-1 ostd-1 oxa-1 paa-1 pab-1 pabp-2 pafo-1 par-3 par-5 par-6 pars-1 pars-2 pas-3 pat-10 pat-2 pat-4 pdcd-2 pdha-1 penr-1 pes-8 pfd-6 pho-1 pigs-1 pkc-3 plc-3
pmlr-1 pold-1 popl-1 popl-7 ppcd-1 pri-2 pro-1 pro-2 pro-3 prp-19 prp-21 prp-3 prp-38 prp-40 prp-6 prp-8 psf-2 psf-3 ptc-1 ptc-2 R02F2.7 R07H5.9 R186.3 R186.8 rab-1
rab-10 rab-11.1 rab-5 rabs-5 rae-1 rbm-28 rbm-34 repo-1 rev-1 rfc-1 rft-1 rft-2 rha-2 riok-1 rme-1 rme-2 rme-8 rnp-4 rnp-6 rnr-2 rpa-1 rpac-40 rpap-2 rpb-11 rpb-6
rpb-7 rpb-8 rpc-25 rpl-12 rpl-18 rpl-23A.2 rpoa-12 rpoa-49 rpom-1 rps-18 rps-8 rrp-1 rsl-24D1 rsp-3 rsp-7 rtfo-1 ruvb-2 sams-5 sar-1 sars-2 sart-3 sas-4 sas-5 sca-1 scc-3
sco-1 sds-22 sec-20 sec-23 sec-24.1 sec-6 sel-8 sem-5 set-16 sfa-1 sftb-1 sftd-3 skr-1 skr-18 sly-1 smc-3 smgl-1 smgl-2 snap-1 snap-29 snfc-5 snpc-3.4 snr-1 snr-2 snr-4
snr-5 snr-7 snrp-3 snu-13 soap-1 spcs-1 spcs-2 spcs-3 spd-1 spd-2 spdl-1 spg-7 spot-1 sptf-3 sqst-5 srh-49 srpa-68 sru-10 srz-80 ssb-1 stc-1 stim-1 stn-1 str-161 suco-1
swsn-3 swsn-7 syf-2 syx-4 syx-5 T01B7.5 T09A5.5 T14B4.3 T20B12.3 T20B12.7 T22H9.1 T24C4.5 T25G3.3 tads-1 taf-1 taf-5 tag-267 tag-335 tba-4 tbg-1 tbp-1 tct-1 tfg-1 tftc-3 tin-44
tir-1 tkt-1 tln-1 tom-1 tomm-22 top-1 tpxl-1 tra-1 tra-2 trd-1 trm-61A trmt-10C.2 trmt-6 trr-1 tsfm-1 tsg-101 tsr-2 ttbk-4 ttc-4 ttr-14 uba-1 ugt-59 ula-1 unc-112 unc-15
unc-32 unc-45 unc-52 unc-53 unc-97 uri-1 use-1 uso-1 usp-39 utp-11 utp-14 vab-10 vab-23 vap-2 vars-1 vep-1 vha-1 vha-10 vha-13 vha-19 vha-2 vha-4 vha-8 vha-9 vps-32.2
vps-35 vps-37 vps-45 W03F9.2 W04D2.4 W06E11.1 wah-1 wbp-2 wee-1.3 xpo-2 Y111B2A.12 Y111B2A.25 Y19D2B.1 Y39B6A.3 Y39G10AR.9 Y41D4B.11 Y41D4B.4 Y44F5A.1 Y46H3C.4 Y47G6A.15 Y48A6B.3 Y48A6C.1 Y48A6C.4 Y48G1C.8 Y49E10.21
Y49F6B.2 Y53C10A.15 Y53C12B.1 Y54E10BR.2 Y54G11A.17 Y61A9LA.5 Y62E10A.24 Y6B3B.9 Y73B3A.1 Y73B3A.21 Y73B3B.5 Y75B8A.7 Y79H2A.3 Y82E9BR.3 yju-2 ykt-6 zfh-2 zipt-11 ZK1127.4 ZK632.2 ZK686.2 ZK686.3 ZK795.3 ZK856.11 ZK856.19
ZK899.2 znf-593
